# Epithelial cell, Pancreas, Pancreatic ductal adenocarcinoma

Organism: Homo sapiens
Source: CellMarker 2.0
Tissue: Pancreas
Condition: Pancreatic ductal adenocarcinoma

Marker genes (1):
- E-cadherin: experiment (PMID 33172931)

Cell Ontology: CL:0000066
Papers: A Notch-Dependent Inflammatory Feedback Circuit between Macrophages and Cancer Cells Regulates Pancreatic Cancer Metastasis. Cancer research 2020 (PMID 33172931)
